Disease: schizophrenia 6
Species: Homo sapiens
Database: GenCC gene-disease validity submissions
Identifier: MONDO:0011280

Genes (1):
- NRG1 (neuregulin 1): limited (autosomal recessive, Ambry Genetics)
